# Andersen Tawil syndrome

Organism: Homo sapiens
Source: Enrichr library Rare Diseases AutoRIF Gene Lists
Set type: genes associated with a disease
Resource: https://amp.pharm.mssm.edu/geneshot/

Genes (106):
- ADA (adenosine deaminase)
- ADIPOQ (adiponectin, C1Q and collagen domain containing)
- AFP (alpha fetoprotein)
- AGA (aspartylglucosaminidase)
- AMH (anti-Mullerian hormone)
- AMT (aminomethyltransferase)
- ANK2 (ankyrin 2)
- APOE (apolipoprotein E)
- ARNT (aryl hydrocarbon receptor nuclear translocator)
- ATM (ATM serine/threonine kinase)
- ATXN2 (ataxin 2)
- AUH (AU RNA binding methylglutaconyl-CoA hydratase)
- BAD (BCL2 associated agonist of cell death)
- BLM (BLM RecQ like helicase)
- BRCA1 (BRCA1 DNA repair associated)
- C3 (complement C3)
- C5 (complement C5)
- CACNA1S (calcium voltage-gated channel subunit alpha1 S)
- CAD (carbamoyl-phosphate synthetase 2, aspartate transcarbamylase, and dihydroorotase)
- CASQ2 (calsequestrin 2)
- CAV1 (caveolin 1)
- CBS (cystathionine beta-synthase)
- CCL2 (C-C motif chemokine ligand 2)
- CCS (copper chaperone for superoxide dismutase)
- CD36 (CD36 molecule (CD36 blood group))
- CD4 (CD4 molecule)
- CDKN2A (cyclin dependent kinase inhibitor 2A)
- CHM (CHM Rab escort protein)
- CLC (Charcot-Leyden crystal galectin)
- CLCN1 (chloride voltage-gated channel 1)
- CNTNAP2 (contactin associated protein 2)
- COIL (coilin)
- CRP (C-reactive protein)
- CYP19A1 (cytochrome P450 family 19 subfamily A member 1)
- DENND1A (DENN domain containing 1A)
- DOLK (dolichol kinase)
- EGFR (epidermal growth factor receptor)
- ERG (ETS transcription factor ERG)
- FAS (Fas cell surface death receptor)
- FBN1 (fibrillin 1)
- FEV (FEV transcription factor, ETS family member)
- FRY (FRY microtubule binding protein)
- GFAP (glial fibrillary acidic protein)
- HAL (histidine ammonia-lyase)
- HBA1 (hemoglobin subunit alpha 1)
- HEBP1 (heme binding protein 1)
- HLA-B (major histocompatibility complex, class I, B)
- HP (haptoglobin)
- IL10 (interleukin 10)
- IL6 (interleukin 6)
- INS (insulin)
- KCNE1 (potassium voltage-gated channel subfamily E regulatory subunit 1)
- KCNE2 (potassium voltage-gated channel subfamily E regulatory subunit 2)
- KCNE5 (potassium voltage-gated channel subfamily E regulatory subunit 5)
- KCNH2 (potassium voltage-gated channel subfamily H member 2)
- KCNH6 (potassium voltage-gated channel subfamily H member 6)
- KCNJ2 (potassium inwardly rectifying channel subfamily J member 2)
- KCNJ4 (potassium inwardly rectifying channel subfamily J member 4)
- KCNJ5 (potassium inwardly rectifying channel subfamily J member 5)
- KCNQ1 (potassium voltage-gated channel subfamily Q member 1)
- LARS1 (leucyl-tRNA synthetase 1)
- LBP (lipopolysaccharide binding protein)
- MAL (mal, T cell differentiation protein (MAL blood group))
- MARCO (macrophage receptor with collagenous structure)
- MECP2 (methyl-CpG binding protein 2)
- MIF (macrophage migration inhibitory factor)
- MIP (major intrinsic protein of lens fiber)
- MKKS (MKKS centrosomal shuttling protein)
- MLH1 (mutL homolog 1)
- MSH2 (mutS homolog 2)
- MYH7 (myosin heavy chain 7)
- NAV1 (neuron navigator 1)
- NFE2L2 (NFE2 like bZIP transcription factor 2)
- NIN (ninein)
- NLRP3 (NLR family pyrin domain containing 3)
- NOD2 (nucleotide binding oligomerization domain containing 2)
- PALM (paralemmin)
- PIKFYVE (phosphoinositide kinase, FYVE-type zinc finger containing)
- PIP (prolactin induced protein)
- PLAUR (plasminogen activator, urokinase receptor)
- POLE (DNA polymerase epsilon, catalytic subunit)
- POLI (DNA polymerase iota)
- POMC (proopiomelanocortin)
- PRKN (parkin RBR E3 ubiquitin protein ligase)
- PRL (prolactin)
- PTH (parathyroid hormone)
- RHO (rhodopsin)
- RYR1 (ryanodine receptor 1)
- RYR2 (ryanodine receptor 2)
- RYR3 (ryanodine receptor 3)
- SARS1 (seryl-tRNA synthetase 1)
- SCN4A (sodium voltage-gated channel alpha subunit 4)
- SCN5A (sodium voltage-gated channel alpha subunit 5)
- SCT (secretin)
- SGK3 (serum/glucocorticoid regulated kinase family member 3)
- SHBG (sex hormone binding globulin)
- SLA (Src like adaptor)
- SOD1 (superoxide dismutase 1)
- SRC (SRC proto-oncogene, non-receptor tyrosine kinase)
- SRSF2 (serine and arginine rich splicing factor 2)
- TG (thyroglobulin)
- TNF (tumor necrosis factor)
- TP53 (tumor protein p53)
- TREM1 (triggering receptor expressed on myeloid cells 1)
- TTPA (alpha tocopherol transfer protein)
- TYR (tyrosinase)
